Organism: Homo sapiens
Source: Probes & Drugs

Targets (9):
- CASP7 (caspase 7): biochemical pActivity 4.9
- CASP1 (caspase 1): biochemical pActivity 4.9
- GAA (alpha glucosidase): biochemical pActivity 4.45
- GLA (galactosidase alpha): biochemical pActivity 4.45
- KDM4E (lysine demethylase 4E): biochemical pActivity 4.55
- ALDH1A1 (aldehyde dehydrogenase 1 family member A1): biochemical pActivity 4.75
- HSD17B10 (hydroxysteroid 17-beta dehydrogenase 10): biochemical pActivity 4.55
- LMNA (lamin A/C): biochemical pActivity 5.15
- HPGD (15-hydroxyprostaglandin dehydrogenase): biochemical pActivity 4.5

Compound: PD233140
